Cell type: Astro_64, allen brain
Species: Homo sapiens
Database: Human Reference Atlas ASCT+B tables
Located in: hypothalamus
Organ: allen brain
References: Siletti, Kimberly et al. 2022. "Transcriptomic diversity of cell types across the adult human brain." bioRxiv. https://doi.org/10.1101/2022.10.12.511898; https://doi.org/10.1101/2022.10.12.511898

Gene markers (2):
- RP11-297I23.1
- RP11-517I3.1
